Organism: Bos taurus
Source: Gene Ontology annotations
Aspect: molecular function
Evidence codes: IBA biological aspect of ancestor; IEA electronic annotation; ISS sequence or structural similarity

Genes annotated directly (4):
- DDX1: enables, ISS
- G3BP1 (G3BP stress granule assembly factor 1): enables, IEA; IBA
- RAD54L2 (RAD54 like 2): enables, IEA
- SETX (senataxin): enables, IEA

Further genes annotated to more specific terms (2):
DHX9, PIF1

GO term: DNA/RNA helicase activity
Unwinding of a DNA/RNA duplex, i.e. a double helix in which a strand of DNA pairs with a complementary strand of RNA, driven by ATP hydrolysis.
Identifier: GO:0033677
Synonyms: ATP-dependent DNA/RNA helicase activity
Parent terms: is a helicase activity; is a ATP-dependent activity, acting on DNA; is a ATP-dependent activity, acting on RNA; is a catalytic activity, acting on RNA
Child terms with annotated genes: 5'-3' DNA/RNA helicase activity (2); 3'-5' DNA/RNA helicase activity (1)
